oligosaccharide biosynthetic process
Xenopus laevis, Gene Ontology annotations

The chemical reactions and pathways resulting in the formation of oligosaccharides, molecules with between two and (about) 20 monosaccharide residues connected by glycosidic linkages.

Identifier: GO:0009312
Synonyms: oligosaccharide anabolism; oligosaccharide biosynthesis; oligosaccharide formation; oligosaccharide synthesis
Parent terms: is a oligosaccharide metabolic process; is a carbohydrate biosynthetic process
Aspect: biological process
Evidence codes: IEA electronic annotation

Genes annotated directly (3):
- mgat2.S (mannosyl (alpha-1,6-)-glycoprotein beta-1,2-N-acetylglucosaminyltransferase S homeolog): acts upstream of or within, IEA
- mgat2.L (mannosyl (alpha-1,6-)-glycoprotein beta-1,2-N-acetylglucosaminyltransferase L homeolog): acts upstream of or within, IEA
- mgat2l.L (alpha-1,6-mannosyl-glycoprotein 2-beta-N-acetylglucosaminyltransferase like L homeolog): acts upstream of or within, IEA
